Polyglucosan Body Disease, Adult Form
Homo sapiens, Rat Genome Database disease ontology annotations

Identifier: DOID:9007497
Synonyms: adult polyglucosan body disease; adult polyglucosan body neuropathy; APBD; APBN; POLYGLUCOSAN BODY NEUROPATHY, ADULT FORM
Parent terms: is a glycogen storage disease; is a nervous system disease
Evidence codes: EXP inferred from experiment; IAGP association of genotype and phenotype

Genes annotated directly (1):
- GBE1 (1,4-alpha-glucan branching enzyme 1): EXP from CTD; IAGP from ClinVar; IAGP from OMIM; 9 more
